Relations of Homo sapiens H2AZ2 in MSigDB transcription factor motif sets, through Pathway Commons

H2AZ2 has its expression controlled by E2F1; E2F4; FOXA1; FOXF2; FOXJ1; FOXO1; FOXO4; MTF1; RB1; SP1; TFDP1; TFDP2; ZEB1.